microRNA set: CAUUGAG
Species: Arabidopsis thaliana
Database: miEAA, miRBase Seed family mature

microRNAs (2):
ath-miR397a, ath-miR397b
